# ZSCAN23 (zinc finger and SCAN domain containing 23)

Organism: Homo sapiens
Source: ChEA3 tissue library, cervix
Content: genes co-expressed with the factor in samples of this tissue

Co-expressed genes (300):
SRPX, PCDHGB5, EVC2, CYYR1, DKK3, PCDHGA7, SGCB, ANTXR2, SYT1, CCDC8, HS3ST3A1, ZNF491, ZNF606, ZNF354C, TRAM1L1, PKIA, LPAR1, PCDHGC3, MMP14, TMX4, DZIP1, TWSG1, ZNF879, EHD3, LCA5,
CDH20, ZNF214, IL13RA2, DKK1, EDNRA, SMIM43, KCTD8, MAP10, PCDHB6, MAP4K4, TSPYL5, TPT1, NTM, BMPR2, RIN2, CCIN, ZBTB38, AMIGO2, TRPC1, WWTR1, PRKG2, ELOVL4, ESM1, CCDC184, ZFP28,
RAB23, PCDHGB3, EIF4A2P1, RADX, PCDHGA11, OSBPL8, ACVR1C, PCDHA11, H2BW2, ADH5, ADD1, CGGBP1, PCDHGC5, SFRP1, MIMS2, GPR176, GAS2, NR0B1, S1PR1, ELK3, GALNT5, TCF7L1, PRXL2A, RND3, PDPN,
ZMYND11, MMP16, FNDC4, CLDN11, SERINC1, RAB9B, SRPX2, SLC66A1LP, TCAF1, PCDHGB4, PRDM8, PCDHGA2, CCNG2, CDH13, EEA1, NT5E, ZNF436, NOL4, C12orf75, MSANTD3-TMEFF1, LRRC66, CORO2B, RGS7, MYO1D, KLHL4,
PCDHGA4, MAGEE1, ATP5PBP5, LHFPL6, LL0XNC01-240C2.1, MICU3, ARMCX1, TPST1, LL0XNC01-116E7.1, ZNF287, RET, MAGEH1, CAMK2N1, GPR161, RAP2A, ZNF730, EIF5A2, TENM4, B3GALNT1, GPRASP2, MAPK10, ITM2B, FAM114A1, KATNAL1, IL17D,
SLC26A7, RASL11B, PDGFC, HEBP2, UBE2E3, CYGB, PCDHGB7, DEPP1, RNF11, C19orf18, FEZ1, SCOC, KIF3C, ARL1, HFM1, TCEAL2, NIPAL2, RFX8, SLFN5, SPIN1, DSTN, SEPTIN2, AK3, RNF146, PTPRA,
TSPAN5, PCDHA2, TMSB15A, SEPTIN11, PRKAR1A, TFPI2, SCARB2, TMEM200A, GPR150, CTSO, PCDHA3, DNAI3, SLC4A3, AIDA, PLPP4, AC009237.11, CNN3, PCDHGA3, TSHZ3, RP11-798K23.5, MAP9, PCDHB3, CNTNAP3P1, PCDHAC1, FAM3C,
MAP6, SNX18, RNF144A, RP11-529A4.7, BBS7, FAM162B, NUDT11, FBXO39, RCBTB1, WBP1L, DYNC1I2, TPM4, ANKRD50, MAGED4, LAYN, CTD-2623N2.3, TBX18, CORO1C, BEX4, COG6, KCND2, TLE1, MTCL3, PTGDR, PKIG,
NRP2, FBXL21P, PTPN13, HEPH, SLC2A12, PCDHA7, AKT3, WASF3, MCC, VAT1L, MMP2, DCN, TMEM87B, PCDHGB2, PTGFR, CDO1, MAP4K5, ZNF25, SCPEP1, MAP1A, CALD1, SEC24D, PRRX1, SPATA18, HOXD12,
MTMR6, F2RL1, L3MBTL3, STON1, SLC7A8, LRATD1, CSRNP3, WNT2, PCDHGA9, SEMA3C, CDC50A, FAM131B, GTF2IP4, ANGPTL2, ZNF454, SLC27A6, SPHKAP, MTND1P8, PCDHGA12, LRCH2, GRIP1, MAGED4B, OLFML3, ZMYND12, IL20RA,
TMX3, DOK5, PAMR1, NDN, LUM, ZNF658, CPXM1, CTSK, PHEX, FAP, COL14A1, ZNF658B, BRINP1, LOC100421166, UBE2H, SNX9, EMILIN1, TBC1D3E, CCDC178, RP11-137N23.1, PCDHA6, ZNF518B, ZC2HC1A, CLIC4, COL24A1,
MICOS10-NBL1, METTL24, GNAQ, PALM2AKAP2, KIAA1755, PTGES3P1, GPC6, FAM90A11, CPNE3, MAGED1, PRR16, PRNP, ZNF625-ZNF20, WT1, SLC40A1, SLC26A10P, PDGFRA, HOXD13, SELENOP, TCEAL7, PCDHB5, RPL29P19, JHY, EPS8, SPON2
